# CBX7 (chromobox 7)

Organism: Homo sapiens
Source: TFLink, small-scale evidence

Targets (3):
- CCNE1 (cyclin E1): inferred by curator [TRRUST]; PMID 29087512, 22214847
- CDH1 (cadherin 1): inferred by curator [TRRUST]; PMID 19706751, 29087512
- FZR1 (fizzy and cell division cycle 20 related 1): inferred by curator [TRRUST]; PMID 19706751, 29087512
